# liver disease

Organism: Mus musculus
Source: Alliance of Genome Resources disease annotations
Further genes annotated only to more specific terms: 994
Evidence codes: IEA electronic annotation; TAS traceable author statement

Pathological processes of the LIVER.

Associated genes (244):
- Myc: marker via orthology, IEA based on Myc (Rno)
- Adrb2 (adrenergic receptor, beta 2): marker via orthology, IEA based on Adrb2 (Rno)
- Dll4: marker via orthology, IEA based on DLL4 (Hsa)
- Abcg2 (ATP binding cassette subfamily G member 2 (Junior blood group)): marker via orthology, IEA based on Abcg2 (Rno)
- Nos3: marker via orthology, IEA based on Nos3 (Rno)
- Dpyd: marker via orthology, IEA based on Dpyd (Rno)
- Tlr9: marker via orthology, IEA based on TLR9 (Hsa)
- Slc10a1: marker via orthology, IEA based on Slc10a1 (Rno)
- Cyp2d26: implicated via orthology, IEA based on CYP2D6 (Hsa)
- F3: implicated via orthology, IEA based on F3 (Rno)
- Bcl2: marker via orthology, IEA based on Bcl2 (Rno)
- Ccdc47: implicated via orthology, IEA based on CCDC47 (Hsa)
- Ugt1a1: implicated via orthology, IEA based on UGT1A1 (Hsa)
- C3: marker via orthology, IEA based on C3 (Rno)
- Sco2: implicated via orthology, IEA based on SCO1 (Sce)
- Actb: marker via orthology, IEA based on Actb (Rno)
- Abcb1a: implicated via orthology, IEA based on ABCB1 (Hsa)
- Nqo1: implicated via orthology, IEA based on Nqo1 (Rno)
- Cpb2: marker via orthology, IEA based on Cpb2 (Rno)
- H2-Ab1: implicated via orthology, IEA based on HLA-DQB1 (Hsa)
- Fgf21 (fibroblast growth factor 21): marker via orthology, IEA based on Fgf21 (Rno)
- Prkaa1: marker via orthology, IEA based on Prkaa1 (Rno)
- Casp12: marker via orthology, IEA based on Casp12 (Rno)
- Cxcl1 (C-X-C motif chemokine ligand 1): implicated via orthology, IEA based on Cxcl1 (Rno)
- Cyp1a2 (cytochrome P450, family 1, subfamily a, polypeptide 2): marker via orthology, IEA based on Cyp1a2 (Rno)
- Hmbs: marker via orthology, IEA based on Hmbs (Rno)
- Ak4: marker via orthology, IEA based on Ak4 (Rno)
- Ssu72: implicated, TAS (Ssu72<tm1Cwl>) PMID:26458163
- Prkcsh: implicated via orthology, IEA based on PRKCSH (Hsa)
- Nr1h4: marker via orthology, IEA based on Nr1h4 (Rno)
- Mir122: marker via orthology, IEA based on MIR122 (Hsa)
- G6pd2: marker via orthology, IEA based on G6pd (Rno)
- Ireb2: marker via orthology, IEA based on Ireb2 (Rno)
- Krt8: implicated via orthology, IEA based on KRT8 (Hsa)
- Cyp2d9: implicated via orthology, IEA based on CYP2D6 (Hsa)
- Gstm3: implicated via orthology, IEA based on GSTM1 (Hsa)
- Atp5f1b: marker via orthology, IEA based on Atp5f1b (Rno)
- Acta2 (actin alpha 2, smooth muscle, aorta): marker via orthology, IEA based on Acta2 (Rno)
- Hbb-b1: implicated via orthology, IEA based on HBB (Hsa)
- Ltc4s: marker via orthology, IEA based on Ltc4s (Rno)
- Pdgfb: marker via orthology, IEA based on Pdgfb (Rno)
- Hp: marker via orthology, IEA based on Hp (Rno)
- Ass1: marker via orthology, IEA based on Ass1 (Rno)
- Epo (erythropoietin): implicated via orthology, IEA based on EPO (Hsa)
- Ahr: marker via orthology, IEA based on Ahr (Rno)
- Abcc2: implicated via orthology, IEA based on ABCC2 (Hsa) | marker via orthology, IEA based on ABCC2 (Hsa)
- Tfpi: implicated via orthology, IEA based on TFPI (Hsa)
- Nfkbia: marker via orthology, IEA based on Nfkbia (Rno)
- Fbn1: marker via orthology, IEA based on Fbn1 (Rno)
- Serpina1a (serine (or cysteine) peptidase inhibitor, clade A, member 1A): marker via orthology, IEA based on Serpina1 (Rno) | implicated via orthology, IEA based on SERPINA1 (Hsa)
- Alad: marker via orthology, IEA based on Alad (Rno)
- Nat2: implicated via orthology, IEA based on NAT2 (Hsa)
- Rps9: marker via orthology, IEA based on Rps9 (Rno)
- F2: marker via orthology, IEA based on F2 (Hsa)
- Mars1: implicated via orthology, IEA based on MARS1 (Hsa)
- Bid: implicated via orthology, IEA based on Bid (Rno)
- Serpina1c: implicated via orthology, IEA based on SERPINA1 (Hsa) | marker via orthology, IEA based on Serpina1 (Rno)
- Tlr4: marker via orthology, IEA based on Tlr4 (Rno)
- Myd88: marker via orthology, IEA based on Myd88 (Rno)
- Tnfrsf1a: marker via orthology, IEA based on Tnfrsf1a (Rno)
- Rela: marker via orthology, IEA based on Rela (Rno)
- Ggt1: marker via orthology, IEA based on Ggt1 (Rno)
- Bcl2l1: marker via orthology, IEA based on Bcl2l1 (Rno)
- Ager: marker via orthology, IEA based on Ager (Rno)
- Gclm: marker via orthology, IEA based on Gclm (Rno)
- Ikbkg: implicated via orthology, IEA based on Ikbkg (Rno)
- Lipc: marker via orthology, IEA based on Lipc (Rno)
- Cat: marker via orthology, IEA based on Cat (Rno)
- Serpina1e: marker via orthology, IEA based on Serpina1 (Rno) | implicated via orthology, IEA based on SERPINA1 (Hsa)
- Fgg: marker via orthology, IEA based on Fgg (Rno)
- Il1rn: implicated via orthology, IEA based on IL1RN (Hsa), Il1rn (Rno)
- mt-Nd6: marker via orthology, IEA based on Mt-nd6 (Rno)
- Gstm2: implicated via orthology, IEA based on GSTM1 (Hsa)
- Ada (adenosine deaminase): marker via orthology, IEA based on Ada (Rno)
- Glul: marker via orthology, IEA based on GLUL (Hsa)
- Serpinc1: marker via orthology, IEA based on Serpinc1 (Rno) | implicated via orthology, IEA based on SERPINC1 (Hsa)
- Cd14: implicated via orthology, IEA based on Cd14 (Rno)
- Fas (Fas cell surface death receptor): marker via orthology, IEA based on Fas (Rno)
- Lpl: marker via orthology, IEA based on Lpl (Rno)
- Gstp1: marker via orthology, IEA based on Gstp1 (Rno) | implicated via orthology, IEA based on GSTP1 (Hsa)
- Gsr: marker via orthology, IEA based on Gsr (Rno)
- Il1a: marker via orthology, IEA based on Il1a (Rno)
- Comt: marker via orthology, IEA based on Comt (Rno)
- Serpine1: marker via orthology, IEA based on Serpine1 (Rno) | implicated via orthology, IEA based on SERPINE1 (Hsa)
- Serpina1d: marker via orthology, IEA based on Serpina1 (Rno) | implicated via orthology, IEA based on SERPINA1 (Hsa)
- Adm: implicated via orthology, IEA based on ADM (Hsa) | marker via orthology, IEA based on Adm (Rno)
- Cps1: marker via orthology, IEA based on Cps1 (Rno)
- Mapk8: marker via orthology, IEA based on Mapk8 (Rno)
- Mdh1: marker via orthology, IEA based on Mdh1 (Rno)
- Fech: marker via orthology, IEA based on Fech (Rno)
- Nos2: marker via orthology, IEA based on Nos2 (Rno)
- Mgst2 (microsomal glutathione S-transferase 2): marker via orthology, IEA based on Mgst2 (Rno)
- Cabp1: marker via orthology, IEA based on Cabp1 (Rno)
- Atp5f1a: marker via orthology, IEA based on Atp5f1a (Rno)
- Fn1: implicated via orthology, IEA based on Fn1 (Rno)
- Sirt1: marker via orthology, IEA based on Sirt1 (Rno)
- Tek: marker via orthology, IEA based on TEK (Hsa)
- Vwf: marker via orthology, IEA based on Vwf (Rno)
- Gsk3b: implicated via orthology, IEA based on Gsk3b (Rno)
- Fadd: marker via orthology, IEA based on Fadd (Rno)
- Mfn2: marker via orthology, IEA based on Mfn2 (Rno)
- Cpox: marker via orthology, IEA based on Cpox (Rno) | implicated via orthology, IEA based on CPOX (Hsa)
- Trmu: implicated, TAS (Trmu<tm1Tomik>) PMID:27689697
- Il1b: implicated via orthology, IEA based on Il1b (Rno)
- Efnb2: marker via orthology, IEA based on EFNB2 (Hsa)
- Sod3: implicated via orthology, IEA based on SOD3 (Hsa)
- Jak2: implicated via orthology, IEA based on Jak2 (Rno)
- Serping1: implicated via orthology, IEA based on SERPING1 (Hsa)
- Krt18: implicated via orthology, IEA based on KRT18 (Hsa) | marker via orthology, IEA based on KRT18 (Hsa)
- Urod: marker via orthology, IEA based on Urod (Rno)
- Arg1: marker via orthology, IEA based on Arg1 (Rno)
- Gpt2: marker via orthology, IEA based on Gpt2 (Rno)
- Spin4: implicated via orthology, IEA based on SPIN4 (Hsa)
- Il10: implicated via orthology, IEA based on Il10 (Rno)
- Cast: marker via orthology, IEA based on Cast (Rno)
- Hmgb1: marker via orthology, IEA based on Hmgb1 (Rno)
- Cpt1a: marker via orthology, IEA based on Cpt1a (Rno)
- Kdsr: implicated via orthology, IEA based on kdsr (Dre)
- Pcna: marker via orthology, IEA based on Pcna (Rno)
- Ccl2: marker via orthology, IEA based on Ccl2 (Rno)
- G6pdx: marker via orthology, IEA based on G6pd (Rno)
- Cyp2d12: implicated via orthology, IEA based on CYP2D6 (Hsa)
- Cfh: implicated via orthology, IEA based on CFH (Hsa) | marker via orthology, IEA based on Cfh (Rno)
- Cd40: implicated via orthology, IEA based on Cd40 (Rno)
- Cfhr4: marker via orthology, IEA based on Cfh (Rno) | implicated via orthology, IEA based on CFH (Hsa)
- Mthfr: implicated via orthology, IEA based on MTHFR (Hsa)
- Nr1i2: implicated via orthology, IEA based on NR1I2 (Hsa)
- Apoh: marker via orthology, IEA based on Apoh (Rno)
- Cyp2d10: implicated via orthology, IEA based on CYP2D6 (Hsa)
- Hnf1a: implicated via orthology, IEA based on HNF1A (Hsa), Hnf1a (Rno) | marker via orthology, IEA based on HNF1A (Hsa), Hnf1a (Rno)
- Ephb4: marker via orthology, IEA based on EPHB4 (Hsa)
- Gpx1: implicated via orthology, IEA based on Gpx1 (Rno)
- Bax: marker via orthology, IEA based on Bax (Rno)
- Hspa8: marker via orthology, IEA based on Hspa8 (Rno)
- Cyp2d34 (cytochrome P450, family 2, subfamily d, polypeptide 34): implicated via orthology, IEA based on CYP2D6 (Hsa)
- Eng: marker via orthology, IEA based on Eng (Rno)
- Hbb-bs: implicated via orthology, IEA based on HBB (Hsa)
- Vegfa: implicated via orthology, IEA based on VEGFA (Hsa), Vegfa (Rno) | marker via orthology, IEA based on Vegfa (Rno)
- Hbb-b2: implicated via orthology, IEA based on HBB (Hsa)
- Cyp1a1: marker via orthology, IEA based on Cyp1a1 (Rno)
- Ccr5: implicated via orthology, IEA based on Ccr5 (Rno)
- Abcb11: implicated via orthology, IEA based on ABCB11 (Hsa)
- Cyp2d11: implicated via orthology, IEA based on CYP2D6 (Hsa)
- Il18: marker via orthology, IEA based on Il18 (Rno)
- Icam1: marker via orthology, IEA based on Icam1 (Rno)
- Casp8: marker via orthology, IEA based on Casp8 (Rno)
- Fga: marker via orthology, IEA based on Fga (Rno)
- Cs: implicated via orthology, IEA based on Cs (Rno)
- Hgf: implicated via orthology, IEA based on HGF (Hsa)
- Nat3: implicated via orthology, IEA based on NAT2 (Hsa)
- Enpp2: marker via orthology, IEA based on Enpp2 (Rno)
- Epor: marker via orthology, IEA based on Epor (Rno)
- Asl: marker via orthology, IEA based on Asl (Rno)
- Pygl: implicated via orthology, IEA based on PYGL (Hsa), Pygl (Rno)
- Nudt1: marker via orthology, IEA based on Nudt1 (Rno)
- Scarb1: marker via orthology, IEA based on Scarb1 (Rno)
- Gstm1: marker via orthology, IEA based on Gstm1 (Rno) | implicated via orthology, IEA based on GSTM1 (Hsa)
- Gsta4: marker via orthology, IEA based on Gsta4 (Rno)
- Hbb-bt: implicated via orthology, IEA based on HBB (Hsa)
- Ucp2: marker via orthology, IEA based on Ucp2 (Rno)
- Polg (polymerase (DNA directed), gamma): implicated via orthology, IEA based on POLG (Hsa), Polg (Rno)
- Adipoq: implicated via orthology, IEA based on Adipoq (Rno)
- Ptgs2: marker via orthology, IEA based on Ptgs2 (Rno)
- Cyp2d22: implicated via orthology, IEA based on CYP2D6 (Hsa)
- Casp3: marker via orthology, IEA based on Casp3 (Rno)
- Xdh: marker via orthology, IEA based on Xdh (Rno)
- Focad (focadhesin): implicated via orthology, IEA based on FOCAD (Hsa)
- H2ax: implicated via orthology, IEA based on H2ax (Rno)
- Cdkn1c (cyclin dependent kinase inhibitor 1C): marker via orthology, IEA based on Cdkn1c (Rno)
- Mx2: implicated via orthology, IEA based on MX1 (Hsa)
- Bad: implicated via orthology, IEA based on Bad (Rno)
- Pck1 (phosphoenolpyruvate carboxykinase 1, cytosolic): implicated via orthology, IEA based on PCK1 (Hsa)
- Hamp2: marker via orthology, IEA based on Hamp (Rno)
- Thbd: implicated via orthology, IEA based on THBD (Hsa)
- Adipor2: marker via orthology, IEA based on Adipor2 (Rno)
- Hamp: marker via orthology, IEA based on Hamp (Rno)
- Mbl2: implicated via orthology, IEA based on MBL2 (Hsa)
- mt-Co2: marker via orthology, IEA based on Mt-co2 (Rno)
- Cd163: marker via orthology, IEA based on CD163 (Hsa)
- Mir106b: implicated via orthology, IEA based on MIR106B (Hsa)
- Gstm6 (glutathione S-transferase, mu 6): implicated via orthology, IEA based on GSTM1 (Hsa)
- Fasl: marker via orthology, IEA based on Faslg (Rno)
- Tlr2: marker via orthology, IEA based on Tlr2 (Rno)
- Hmgcs2: marker via orthology, IEA based on Hmgcs2 (Rno)
- Csf3: implicated via orthology, IEA based on CSF3 (Hsa)
- Serpina1b: implicated via orthology, IEA based on SERPINA1 (Hsa) | marker via orthology, IEA based on Serpina1 (Rno)
- Tradd: marker via orthology, IEA based on Tradd (Rno)
- Nat1: implicated via orthology, IEA based on NAT2 (Hsa)
- Notch1: marker via orthology, IEA based on NOTCH1 (Hsa)
- Csl: implicated via orthology, IEA based on Cs (Rno)
- Sod2: implicated via orthology, IEA based on SOD2 (Hsa); IEA based on Sod2 (Rno)
- Rps6: marker via orthology, IEA based on Rps6 (Rno)
- Lbp (lipopolysaccharide binding protein): marker via orthology, IEA based on Lbp (Rno) | implicated via orthology, IEA based on Lbp (Rno)
- Tnf: implicated via orthology, IEA based on TNF (Hsa), Tnf (Rno) | marker via orthology, IEA based on Tnf (Rno)
- Gclc: implicated via orthology, IEA based on Gclc (Rno)
- Sco1 (SCO1 cytochrome c oxidase assembly protein): implicated via orthology, IEA based on SCO1 (Sce)
- Gstt1: implicated via orthology, IEA based on GSTT1 (Hsa)
- Mmp9: marker via orthology, IEA based on Mmp9 (Rno)
- Mgst3 (microsomal glutathione S-transferase 3): marker via orthology, IEA based on Mgst3 (Rno)
- Atp5pf: marker via orthology, IEA based on Atp5pf (Rno)
- Nfkb1: implicated via orthology, IEA based on NFKB1 (Hsa) | marker via orthology, IEA based on Nfkb1 (Rno)
- Dnaja2: marker via orthology, IEA based on Dnaja2 (Rno)
- Gfer: implicated via orthology, IEA based on GFER (Hsa), Gfer (Rno) | marker via orthology, IEA based on Gfer (Rno)
- Proc: marker via orthology, IEA based on PROC (Hsa)
- Muc1 (mucin 1, transmembrane): marker via orthology, IEA based on Muc1 (Rno)
- Muc4: marker via orthology, IEA based on Muc4 (Rno)
- Cftr (CF transmembrane conductance regulator): implicated via orthology, IEA based on CFTR (Hsa)
- Otc: marker via orthology, IEA based on Otc (Rno)
- Rps10: marker via orthology, IEA based on Rps10 (Rno)
- Mmp15: marker via orthology, IEA based on Mmp15 (Rno)
- Lcat: marker via orthology, IEA based on Lcat (Rno)
- Aldh2: implicated via orthology, IEA based on ALDH2 (Hsa) | marker via orthology, IEA based on Aldh2 (Rno)
- Avp: implicated via orthology, IEA based on AVP (Hsa)
- Slc7a5: marker via orthology, IEA based on Slc7a5 (Rno)
- Mx1: implicated via orthology, IEA based on MX1 (Hsa)
- H2-Aa: implicated via orthology, IEA based on HLA-DQA1 (Hsa)
- Hbb-bh2: implicated via orthology, IEA based on HBB (Hsa)
- Gck: implicated via orthology, IEA based on Gck (Rno)
- Gpt: marker via orthology, IEA based on Gpt (Rno)
- Gstp2: marker via orthology, IEA based on Gstp1 (Rno) | implicated via orthology, IEA based on GSTP1 (Hsa)
- Hmox1: marker via orthology, IEA based on Hmox1 (Rno)
- Casp9 (caspase 9): marker via orthology, IEA based on Casp9 (Rno)
- Gstp3: implicated via orthology, IEA based on GSTP1 (Hsa)
- Fah: implicated via orthology, IEA based on Fah (Rno)
- Hspb1: marker via orthology, IEA based on Hspb1 (Rno)
- Stat3: implicated via orthology, IEA based on Stat3 (Rno)
- Mdm2: marker via orthology, IEA based on Mdm2 (Rno)
- Il6: marker via orthology, IEA based on Il6 (Rno)
- Tert: implicated via orthology, IEA based on TERT (Hsa)
- Selplg: implicated via orthology, IEA based on Selplg (Rno)
- Atp7b: implicated via orthology, IEA based on Atp7b (Rno)
- Hfe: implicated via orthology, IEA based on HFE (Hsa)
- Endog: marker via orthology, IEA based on Endog (Rno)
- Cyp2d40: implicated via orthology, IEA based on CYP2D6 (Hsa)
- Cyp2e1: implicated via orthology, IEA based on CYP2E1 (Hsa) | marker via orthology, IEA based on Cyp2e1 (Rno)
- Npm1: marker via orthology, IEA based on Npm1 (Rno)
- Sod1: implicated via orthology, IEA based on SOD1 (Hsa)
- Ace: marker via orthology, IEA based on Ace (Rno)
- G6pc1: marker via orthology, IEA based on G6PC1 (Hsa)
- Elane: implicated via orthology, IEA based on Elane (Rno)
- Il18bp: marker via orthology, IEA based on Il18bp (Rno)
- Nfe2l2: marker via orthology, IEA based on Nfe2l2 (Rno)
- Ppox: implicated via orthology, IEA based on PPOX (Hsa)
- Abcb1b: implicated via orthology, IEA based on ABCB1 (Hsa)

Identifier: DOID:409
Synonyms: disorder of liver; hepatic disorder; liver diseases; Liver Dysfunction; Liver Dysfunctions
Parent terms: is a endocrine system disease; is a hepatobiliary disease
Child terms with annotated genes: glycogen storage disease IX (4); tyrosinemia type II (1); polycystic liver disease (9); renal-hepatic-pancreatic dysplasia (2); immunodeficiency 90 (1); liver glycogen storage disease (1); alcohol-associated liver disease (138); craniofaciocardiohepatic syndrome (1); mitochondrial DNA depletion syndrome 6 (4); immunoglobulin light chain amyloidosis (4); COACH syndrome (3); hepatorenal syndrome (2); alveolar echinococcosis (5); alpha 1-antitrypsin deficiency (22); clonorchiasis (3); opisthorchiasis (2); cystic echinococcosis (6); intrahepatic cholestasis (115); hepatitis (249); hepatic vascular disease (66); glycogen storage disease VI (1); liver cirrhosis (356); Wilson disease (8); hepatopulmonary syndrome (9); Parasitic Liver Diseases (7); Hepatic Insufficiency (28); Hepatic Porphyrias (18); Liver Neoplasms (578); Liver Injury (3); Zellweger syndrome (19); visceral leishmaniasis (13); steatotic liver disease (268); toxocariasis (1)
